# RP11-2E11.5

Organism: Homo sapiens
Source: miEAA, NPInter mature

microRNAs (1):
- hsa-miR-106a-3p
